Organism: Homo sapiens
Source: Alliance of Genome Resources disease annotations
Evidence codes: IEA electronic annotation

Associated genes (7):
- HIF1A (hypoxia inducible factor 1 subunit alpha): marker via orthology, IEA based on Hif1a (Rno)
- HMOX1 (heme oxygenase 1): marker via orthology, IEA based on Hmox1 (Rno)
- MMP9 (matrix metallopeptidase 9): marker via orthology, IEA based on Mmp9 (Rno)
- NGB (neuroglobin): marker via orthology, IEA based on Ngb (Rno)
- PTGER4 (prostaglandin E receptor 4): marker via orthology, IEA based on Ptger4 (Rno)
- THY1 (Thy-1 cell surface antigen): marker via orthology, IEA based on Thy1 (Rno)
- VEGFA (vascular endothelial growth factor A): marker via orthology, IEA based on Vegfa (Rno)

Disease: retinal ischemia
An ischemia that is characterized by restriction in blood supply to the retina.
Identifier: DOID:12510
Parent terms: is a retinal vascular disease; is a ischemia
